# suppression of viral release by host

Organism: Mus musculus
Source: Gene Ontology annotations
Aspect: biological process
Evidence codes: IBA biological aspect of ancestor; IDA direct assay; IEA electronic annotation; ISO sequence orthology

A process in which a host organism stops, prevents or reduces the frequency, rate or extent of the release of a virus with which it is infected, from its cells.

Genes annotated directly (7):
- Trim27 (tripartite motif-containing 27): involved in, IDA PMID:18248090
- Pml (promyelocytic leukemia): involved in, IDA PMID:18248090; IBA; IEA; ISO
- Chmp3 (charged multivesicular body protein 3): involved in, IEA
- Trim56 (tripartite motif-containing 56): involved in, IDA PMID:18248090
- Trim25 (tripartite motif-containing 25): involved in, IDA PMID:18248090
- Trim11 (tripartite motif-containing 11): involved in, IDA PMID:18248090; IBA; IEA; ISO
- Trim8 (tripartite motif-containing 8): involved in, IDA PMID:18248090; IEA; ISO

Genes annotated directly: involved in, ISO (11):
- Marchf2 (membrane associated ring-CH-type finger 2)
- Mid2 (midline 2)
- Trim12c (tripartite motif-containing 12C)
- Trim15 (tripartite motif-containing 15)
- Trim21 (tripartite motif-containing 21)
- Trim30a (tripartite motif-containing 30A)
- Trim30c (tripartite motif-containing 30C)
- Trim30d (tripartite motif-containing 30D)
- Trim35 (tripartite motif-containing 35)
- Trim5 (tripartite motif-containing 5)
- Vapb (vesicle-associated membrane protein, associated protein B and C)

Genes annotated directly: involved in, IEA; ISO (4):
- Trim13 (tripartite motif-containing 13)
- Trim26 (tripartite motif-containing 26)
- Trim28 (tripartite motif-containing 28)
- Trim32 (tripartite motif-containing 32)

Identifier: GO:0044790
Synonyms: down regulation of release of virus from host; down regulation of viral exit; down regulation of viral release; down regulation of viral release from host cell; down regulation of viral shedding; down-regulation of release of virus from host
Parent terms: is a defense response to virus
